microRNA set: detection of triacyl bacterial lipopeptide (GO:0042495)
Species: Rattus norvegicus
Database: miEAA, GO Annotations indirect mature

microRNAs (2):
rno-miR-144-3p, rno-miR-344b-1-3p
